microRNA set: GO0005979 regulation of glycogen biosynthetic process
Species: Mus musculus
Database: miEAA, miRWalk GO mature

microRNAs (10):
mmu-miR-181a-5p, mmu-miR-101a-3p, mmu-miR-362-5p, mmu-mir-100, mmu-miR-301b-3p, mmu-miR-149-5p, mmu-miR-709, mmu-miR-124-3p, mmu-let-7b-5p, mmu-miR-15a-5p
